Organism: Rattus norvegicus
Source: Gene Ontology annotations
Aspect: molecular function
Evidence codes: IEA electronic annotation; ISO sequence orthology; ISS sequence or structural similarity

Genes annotated directly (3):
- Bap1: enables, IEA; ISO
- Usp7 (ubiquitin specific peptidase 7): enables, ISS; ISO
- Usp16 (ubiquitin specific peptidase 16): enables, ISS; IEA; ISO

Genes annotated directly: enables, ISO (4):
- Mysm1 (myb-like, SWIRM and MPN domains 1)
- Usp22 (ubiquitin specific peptidase 22)
- Usp3 (ubiquitin specific peptidase 3)
- Usp51 (ubiquitin specific peptidase 51)

GO term: histone H2A deubiquitinase activity
A histone deubiquitinase that cleaves ubiquitin from a histone H2A protein to which it is conjugated.
Identifier: GO:0140950
Parent terms: is a histone deubiquitinase activity
